Set: regulation of receptor biosynthetic process
Species: Homo sapiens
Database: Harmonizome dataset GO Biological Process Annotations 2015
Description: Any process that modulates the frequency or rate of receptor biosynthesis. Receptor biosynthesis is the collection of chemical reactions and pathways resulting in the formation of a receptor molecule, a macromolecule that undergoes combination with a hormone, neurotransmitter, drug or intracellular messenger to initiate a change in cell function. (Gene Ontology, GO_0010869)
Link: http://amigo.geneontology.org/amigo/term/GO:0010869
Set type: biological process

Genes (21):
ADIPOQ, ANKRD13C, CNPY2, EDN1, FGF21, HDAC1, HDAC2, HDAC6, HIF1A, HNRNPK, HOXA5, ITGAV, ITGB3, NR1D1, NR1H3, NR2F1, PARK7, PPARA, PPARG, SCAP, SEC24A
